Organism: Homo sapiens
Source: Alliance of Genome Resources disease annotations
Evidence codes: IAGP association of genotype and phenotype

Associated genes (1):
- TNRC6B (trinucleotide repeat containing adaptor 6B): implicated, IAGP PMID:23892540

Disease: subserous uterine fibroid
An uterine fibroid that is located adjacent to the outside of the uterus.
Identifier: DOID:13560
Synonyms: subserous leiomyoma of uterus
Parent terms: is a uterine fibroid
